epithelium development (GO:0060429)
Mus musculus, miEAA, GO Annotations indirect mature

microRNAs (19):
- mmu-let-7b-5p
- mmu-miR-106b-5p
- mmu-miR-134-5p
- mmu-miR-149-5p
- mmu-miR-15a-5p
- mmu-miR-17-5p
- mmu-miR-181a-5p
- mmu-miR-20a-5p
- mmu-miR-24-3p
- mmu-miR-26a-5p
- mmu-miR-297a-5p
- mmu-miR-301b-3p
- mmu-miR-30e-5p
- mmu-miR-340-5p
- mmu-miR-466d-5p
- mmu-miR-466i-5p
- mmu-miR-466k
- mmu-miR-466l-5p
- mmu-miR-802-5p
